Organism: Homo sapiens
Source: Enrichr library Jensen DISEASES
Set type: genes associated with a disease
Resource: http://diseases.jensenlab.org/

Genes (292):
RYR1 LZTR1 KCND2 SPATA31H1 DNAH2 NRAS SPTA1 FLNC SIPA1L1 ERBB4 BRAF TRPM3 PKD1L1 TRANK1 CAD ZNF267 ZMYM3 POLE BRIP1 MED12 TAF1 TPTE RASA1 PRPF8 KIF20B
KIF5A SCN1A FAM186A PCDHA12 CSDE1 SCN11A USP34 HEATR1 GRM8 FAT2 EP300 UNC80 MUC17 PREX2 PCDHA3 RGPD3 FLNA RELN CPAMD8 FAM47B CTNNB1 NRXN1 CUBN SPOP POTEF
AHNAK LRP1 FNDC1 SDK1 NBPF10 GON4L DCC PCLO TECTA CHD7 DNAH8 PCDHA9 ADGRG4 PRDM9 TTN FBN2 TRIM48 AKAP6 CACNA1D MUC16 PRKDC TSHZ3 TASOR2 ZFAT PCDH11X
UTRN RANBP2 DNAH5 XIRP2 TRIO DNAH3 NF1 MORC1 NEB DMXL2 ACACB DNAH10 GBF1 AKT1 MT-ND5 HNF1B ATM ADGRV1 EIF4G3 SMC1A PPP2R1A SFPQ ABCB1 MYO5C RYR2
PHIP ARHGEF6 PLXNA2 TRRAP DMD ASCC3 NID2 PIK3R1 FCGBP ANK2 ACACA ABCA12 CDH4 PTPRD FREM2 LRP6 FYCO1 CACNA1E PRG4 POTEE RXFP1 KRAS EYS MYO10 LRRC7
PIK3CA PIKFYVE ATP2C1 THOC2 PRRC2C WDR87 SYCP2 CTCF ZFHX4 MTUS2 NALCN MTOR CSMD1 SORCS1 TIAM1 MLL4 ATF7IP SACS MEGF10 NSD1 TENM1 MYOM1 TP53 SMG1 NBEAL2
GOLGB1 ARID1B LAMB2 DOCK5 DMXL1 SZT2 TPP2 GCNA CTNND1 ZEB2 PTPRF CNTNAP2 FMN2 NFE2L2 ABCA9 HMCN1 SEMA3D TAF1L MUC4 SRRM5 HUWE1 LAMA2 PKHD1L1 PTCH1 ANK3
CDH10 CUX1 MYH1 DYNC1H1 LIMK2 COL4A5 APOB FAT3 MYLK EP400 ZNF211 HECW2 FAT4 SPEN LRP1B WNK3 FAM135B GRID2 DCLK1 MSH6 ASPM MACF1 VIT PCDH15 HRNR
DOCK3 ZNF532 KALRN PDE4DIP CREBBP RPTN MKI67 F5 PTEN HTT FLG STAB2 USH2A HIVEP1 RYR3 TOMM70 DLG2 GPR158 FAT1 PCDHA8 SALL4 CACNA1C LRP2 RSBN1L EPX
DNAH9 FRAS1 RP1 APC PCDH19 TNC FGFR2 CSMD3 ABCA13 ADCY8 MXRA5 ANKRD11 ARID1A GRIN2A TENM4 ATP11C SIPA1L2 AHNAK2 SCAF4 KIF26B LAMB4 SVEP1 FBXW10 DNAH1 DOP1A
PKHD1 ZFHX3 MYH14 CCND1 SYNE1 GIGYF2 ALPK3 MT-ND1 CELSR2 BIRC6 SI BRCA2 DICER1 KMT2D ITPR1 HERC1 TCHH MED13 ANKRD50 TENM3 CACNA1F USP9X CHD4 KIF1A CSMD2
SLITRK3 ZNF462 MYH15 DSCAM CNTNAP5 MUC2 NRAP ZNF470 PTPRB ZNF292 PCNT MYH2 SCN10A TRPC5 FBXW7 COL11A1 MDN1

Gene set: Endometrial cancer
